Kinase: MKNK1 (MAPK interacting serine/threonine kinase 1)
Species: Homo sapiens
Database: KEA3, PhosD.All library
Content: substrates predicted by PhosD

Predicted substrates (65):
ABL1 AKAP17A ALK ARRB1 ARRB2 ATR CAMK2D CD4 CDK7 CHD3 CHD4 CHD7 CSNK1G2 CSNK2A1 DDX18 DDX24 DDX3X DNMT1 EGFR EIF3B EIF4A3 EIF4B ELAVL1 GATA4 HIF1A
HIPK2 HLCS JAK1 KDM1A LRRK2 MAPK1 MAPK11 MAPK14 MAPK3 MAPK8 MAPK9 MAPKAPK5 MKNK1 MLX MLXIP MLXIPL MNT MTA1 MTA2 MXD1 MXD4 NEK2 PABPC1 PAK2 PASK
PLA2G4A PLK1 PRKDC PTPRS RELA RPS6KA1 RPS6KA5 RPS6KB1 SIX3 SMG1 SMURF1 TERF1 TP53 UBXN1 ZEB2
